# 12,13-EpOME (HMDB04702)

Organism: Homo sapiens
Source: Enrichr library HMDB Metabolites
Set type: enzymes and proteins linked to a metabolite
Resource: http://www.hmdb.ca/downloads

Genes (23):
- CYP2A7 (cytochrome P450 family 2 subfamily A member 7)
- CYP1A2 (cytochrome P450 family 1 subfamily A member 2)
- CYP2A13 (cytochrome P450 family 2 subfamily A member 13)
- CYP2A6 (cytochrome P450 family 2 subfamily A member 6)
- CYP2S1 (cytochrome P450 family 2 subfamily S member 1)
- CYP3A5 (cytochrome P450 family 3 subfamily A member 5)
- CYP2C19 (cytochrome P450 family 2 subfamily C member 19)
- CYP4Z1 (cytochrome P450 family 4 subfamily Z member 1)
- CYP2E1 (cytochrome P450 family 2 subfamily E member 1)
- CYP4X1 (cytochrome P450 family 4 subfamily X member 1)
- CYP3A4 (cytochrome P450 family 3 subfamily A member 4)
- CYP2J2 (cytochrome P450 family 2 subfamily J member 2)
- CYP2D6 (cytochrome P450 family 2 subfamily D member 6 (gene/pseudogene))
- CYP3A7 (cytochrome P450 family 3 subfamily A member 7)
- CYP2C9 (cytochrome P450 family 2 subfamily C member 9)
- CYP2F1 (cytochrome P450 family 2 subfamily F member 1)
- CYP1A1 (cytochrome P450 family 1 subfamily A member 1)
- CYP2B6 (cytochrome P450 family 2 subfamily B member 6)
- CYP3A43 (cytochrome P450 family 3 subfamily A member 43)
- CYP4B1 (cytochrome P450 family 4 subfamily B member 1)
- CYP1B1 (cytochrome P450 family 1 subfamily B member 1)
- CYP2C8 (cytochrome P450 family 2 subfamily C member 8)
- CYP19A1 (cytochrome P450 family 19 subfamily A member 1)
